Organism: Homo sapiens
Source: Rat Genome Database disease ontology annotations
Evidence codes: IAGP association of genotype and phenotype; ISO sequence orthology

Genes annotated directly (16):
- USP9X (ubiquitin specific peptidase 9 X-linked): IAGP from ClinVar PMID:25741868
- SBDS (SBDS ribosome maturation factor): IAGP from ClinVar PMID:12496757
- STXBP1 (syntaxin binding protein 1): IAGP from ClinVar PMID:19557857
- HDAC2 (histone deacetylase 2): treatment, ISO PMID:22708526
- DNAH11 (dynein axonemal heavy chain 11): IAGP from ClinVar PMID:25741868
- IL1RAPL1 (interleukin 1 receptor accessory protein like 1): IAGP from ClinVar PMID:25741868
- EGR1 (early growth response 1): ISO PMID:17384085
- TAF1 (TATA-box binding protein associated factor 1): IAGP from ClinVar PMID:25741868
- IL21R (interleukin 21 receptor): IAGP from ClinVar PMID:22235133
- ARID1A (AT-rich interaction domain 1A): IAGP from ClinVar PMID:25741868
- IFNG (interferon gamma): resistance, ISO PMID:20953328
- PMP22 (peripheral myelin protein 22): IAGP from ClinVar PMID:10399754
- FAT4 (FAT atypical cadherin 4): IAGP from ClinVar
- CYP1A1 (cytochrome P450 family 1 subfamily A member 1): IAGP PMID:14593914
- RAG1 (recombination activating 1): IAGP from ClinVar PMID:11133745; IAGP from ClinVar PMID:16960852
- CFTR (CF transmembrane conductance regulator): IAGP from ClinVar PMID:10639207; IAGP from ClinVar PMID:11280952

Further genes annotated to more specific terms (94):
- ACE (angiotensin I converting enzyme)
- ADAM33 (ADAM metallopeptidase domain 33)
- ADORA2A (adenosine A2a receptor)
- ADRB2 (adrenoceptor beta 2)
- BCL2 (BCL2 apoptosis regulator)
- BCL2L1 (BCL2 like 1)
- C3 (complement C3)
- CASP1 (caspase 1)
- CAT (catalase)
- CCL11 (C-C motif chemokine ligand 11)
- CCL17 (C-C motif chemokine ligand 17)
- CCL2 (C-C motif chemokine ligand 2)
- CCL22 (C-C motif chemokine ligand 22)
- CCL5 (C-C motif chemokine ligand 5)
- CCL7 (C-C motif chemokine ligand 7)
- CCR2 (C-C motif chemokine receptor 2)
- CD14 (CD14 molecule)
- CD274 (CD274 molecule)
- CD40 (CD40 molecule)
- CD86 (CD86 molecule)
- CDHR3 (cadherin related family member 3)
- CRP (C-reactive protein)
- CSF2 (colony stimulating factor 2)
- CTLA4 (cytotoxic T-lymphocyte associated protein 4)
- CX3CR1 (C-X3-C motif chemokine receptor 1)
- CXCL10 (C-X-C motif chemokine ligand 10)
- CXCL11 (C-X-C motif chemokine ligand 11)
- CXCL9 (C-X-C motif chemokine ligand 9)
- CXCR3 (C-X-C motif chemokine receptor 3)
- CYP2E1 (cytochrome P450 family 2 subfamily E member 1)
- CYSLTR1 (cysteinyl leukotriene receptor 1)
- EDN1 (endothelin 1)
- FAS (Fas cell surface death receptor)
- FLT3 (fms related receptor tyrosine kinase 3)
- FOXP3 (forkhead box P3)
- GAPDH (glyceraldehyde-3-phosphate dehydrogenase)
- GC (GC vitamin D binding protein)
- GSTM1 (glutathione S-transferase mu 1)
- GSTT1 (glutathione S-transferase theta 1)
- GZMB (granzyme B)
- HLA-B (major histocompatibility complex, class I, B)
- HMOX1 (heme oxygenase 1)
- ICAM1 (intercellular adhesion molecule 1)
- IFNL1 (interferon lambda 1)
- IL10 (interleukin 10)
- IL13 (interleukin 13)
- IL13RA1 (interleukin 13 receptor subunit alpha 1)
- IL13RA2 (interleukin 13 receptor subunit alpha 2)
- IL15 (interleukin 15)
- IL17A (interleukin 17A)
- IL1B (interleukin 1 beta)
- IL1RN (interleukin 1 receptor antagonist)
- IL2RG (interleukin 2 receptor subunit gamma)
- IL33 (interleukin 33)
- IL33R (interleukin 33 receptor)
- IL4 (interleukin 4)
- IL4R (interleukin 4 receptor)
- IL6 (interleukin 6)
- IL9 (interleukin 9)
- JAK3 (Janus kinase 3)
- KLRK1 (killer cell lectin like receptor K1)
- MBL2 (mannose binding lectin 2)
- MMP9 (matrix metallopeptidase 9)
- MPO (myeloperoxidase)
- MUC1 (mucin 1, cell surface associated)
- MUC5AC (mucin 5AC, oligomeric mucus/gel-forming)
- MUC5B (mucin 5B, oligomeric mucus/gel-forming)
- MUCL3 (mucin like 3)
- NFKB1 (nuclear factor kappa B subunit 1)
- NFKBIA (NFKB inhibitor alpha)
- NOD2 (nucleotide binding oligomerization domain containing 2)
- NOS2 (nitric oxide synthase 2)
- NOS3 (nitric oxide synthase 3)
- NPY (neuropeptide Y)
- ORMDL3 (ORMDL sphingolipid biosynthesis regulator 3)
- PDCD1 (programmed cell death 1)
- POSTN (periostin)
- PTGDR2 (prostaglandin D2 receptor 2)
- PTGER2 (prostaglandin E receptor 2)
- SCGB1A1 (secretoglobin family 1A member 1)
- SFTPD (surfactant protein D)
- STAT5A (signal transducer and activator of transcription 5A)
- TAP2 (transporter 2, ATP binding cassette subfamily B member)
- TLR4 (toll like receptor 4)
- TLR5 (toll like receptor 5)
- TLR9 (toll like receptor 9)
- TNF (tumor necrosis factor)
- TNFRSF10A (TNF receptor superfamily member 10a)
- TNFRSF1A (TNF receptor superfamily member 1A)
- TNFRSF1B (TNF receptor superfamily member 1B)
- TSLP (thymic stromal lymphopoietin)
- UGP2 (UDP-glucose pyrophosphorylase 2)
- VDR (vitamin D receptor)
- VEGFA (vascular endothelial growth factor A)

Disease: bronchitis
A bronchial disease that is an inflammation of the bronchial tubes. It is caused by bacteria and viruses. The disease has symptom cough with mucus, has symptom shortness of breath, has symptom low fever and has symptom chest tightness.
Identifier: DOID:6132
Synonyms: acute bronchitis; Bronchitides; chest cold; chest infection; chronic bronchitis; CI - chest infection
Parent terms: is a bronchial disease; is a Inflammation; is a Respiratory Tract Infections
Child terms with annotated genes: bronchiolitis (87); Chronic Bronchitis (19)
